Abnormal Fat Pad Morphology MP:0005334
Mus musculus, Enrichr library MGI Mammalian Phenotype Level 4 2024

Set type: genes associated with a phenotype
Resource: http://www.informatics.jax.org/

Genes (33):
Anxa1, Bbs1, Bscl2, Bub1b, C3ar1, Ccdc3, Ccny, Cideb, Cidec, Dlk1, Fmo5, Gnas, Hrc, Lactb2, Ldlr, Lepr, Lpin1, Manf, Mmp19, Mpg, Otp, Pik3r1, Plin1, Plscr1, Pnrc2,
Ptpn1, Cd36, Slc30a5, Stat5a, Stat5b, Tgfbr2, Tnf, Unc5c
